# fragmented QRS complex

Organism: Mus musculus
Source: Mouse Genome Informatics, Mammalian Phenotype annotations of single-gene genotypes

changes in QRS waveform pattern including different RSR' patterns, additional R waves, notched or absent Q or S wave, or more than one R wave

Genes whose perturbation gives this phenotype (1):
- Gja5 (gap junction protein, alpha 5): Gja5<tm1Paul>/Gja5<tm1Paul> PMID:9501069

Identifier: MP:0010514
Synonyms: fQRS; QRS complex fragmentation
Parent terms: is a abnormal QRS complex
